Organism: Homo sapiens
Source: Harmonizome dataset GeneSigDB Published Gene Signatures
Set type: PubMedID
Association: gene-PubMedID associations by PubMedID of publication reporting gene signature
Measurement: association by data aggregation

Genes (14):
- FABP3 (fatty acid binding protein 3)
- CCR6 (C-C motif chemokine receptor 6)
- HLF (HLF transcription factor, PAR bZIP family member)
- COL4A4 (collagen type IV alpha 4 chain)
- CD27 (CD27 molecule)
- IGFBP5 (insulin like growth factor binding protein 5)
- NFIC (nuclear factor I C)
- RBBP6 (RB binding protein 6, ubiquitin ligase)
- ANXA7 (annexin A7)
- HSP90AA1 (heat shock protein 90 alpha family class A member 1)
- IL6 (interleukin 6)
- MMP13 (matrix metallopeptidase 13)
- EGR1 (early growth response 1)
- PDGFRA (platelet derived growth factor receptor alpha)

Set: 12717400-Table1
Study: PMID:12717400
Link: http://genesigdb.org/genesigdb/signaturedetail.jsp?signatureId=12717400-Table1
